TG(22:6(4Z,7Z,10Z,13Z,16Z,19Z)/o-18:0/22:6(4Z,7Z,10Z,13Z,16Z,19Z))
Homo sapiens, Harmonizome dataset HMDB Metabolites of Enzymes

Link: http://www.hmdb.ca/metabolites/HMDB55951
Set type: metabolite
Association: protein-metabolite associations by manual literature curation
Measurement: association by literature curation

Genes (34):
APOA5, PNPLA4, DGAT1, PNLIPRP1, PNLIP, PNLIPRP2, LIPF, APOA4, CES1, MOGAT1, CPT1A, DGAT2, LIPA, CEL, MOGAT2, APOE, APOC3, P4HB, CPT2, SLC27A1, APOB, APOA1, LPL, MGLL, LIPC,
MTTP, CD36, PNPLA3, CETP, PLB1, CPT1B, MOGAT3, LIPG, LIPE
